Immunodeficiency with hyper IgM type 1
Homo sapiens, Enrichr library Rare Diseases GeneRIF Gene Lists

Set type: genes associated with a disease
Resource: https://www.ncbi.nlm.nih.gov/gene/about-generif

Genes (13):
- BTK (Bruton tyrosine kinase)
- TNFRSF13B (TNF receptor superfamily member 13B)
- CD40 (CD40 molecule)
- FCER2 (Fc epsilon receptor II)
- CD19 (CD19 molecule)
- ICOS (inducible T cell costimulator)
- TNFRSF13C (TNF receptor superfamily member 13C)
- CD40LG (CD40 ligand)
- SH2D1A (SH2 domain containing 1A)
- AICDA (activation induced cytidine deaminase)
- REL (REL proto-oncogene, NF-kB subunit)
- UNG (uracil DNA glycosylase)
- TLR7 (toll like receptor 7)
